Signal attenuation
Homo sapiens, miEAA, miRPathDB Reactome mature

microRNAs (12):
- hsa-miR-9-3p
- hsa-miR-200c-3p
- hsa-miR-105-5p
- hsa-miR-378a-3p
- hsa-miR-429
- hsa-miR-1255a
- hsa-miR-145-5p
- hsa-miR-200a-3p
- hsa-miR-4643
- hsa-miR-1255b-5p
- hsa-miR-550a-3p
- hsa-miR-200b-3p
